# membrane depolarization during action potential

Organism: Macaca mulatta
Source: Gene Ontology annotations
Aspect: biological process
Evidence codes: IBA biological aspect of ancestor; IEA electronic annotation

The process in which membrane potential changes in the depolarizing direction from the negative resting potential towards the positive membrane potential that will be the peak of the action potential.

Genes annotated directly (4):
- SCN9A (sodium voltage-gated channel alpha subunit 9): involved in, IEA; IBA
- SCN2B (sodium voltage-gated channel beta subunit 2): involved in, IEA
- SCN3B (sodium voltage-gated channel beta subunit 3): involved in, IEA
- KCNH2 (potassium voltage-gated channel subfamily H member 2): involved in, IEA

Genes annotated directly: involved in, IBA; IEA (6):
SCN8A, SCN11A, SCN1A, SCN5A, SCN3A, SCN10A

Genes annotated directly: involved in, IBA (5):
- CACNA1G (calcium voltage-gated channel subunit alpha1 G)
- CACNA1H (calcium voltage-gated channel subunit alpha1 H)
- CACNA1I (calcium voltage-gated channel subunit alpha1 I)
- SCN2A (sodium voltage-gated channel alpha subunit 2)
- SCN4A (sodium voltage-gated channel alpha subunit 4)

Further genes annotated to more specific terms (8):
CACNA1C, CACNA1D, CACNA2D1, CACNB2, HCN4, SCN1B, SCN4B, TRPM4

Identifier: GO:0086010
Parent terms: is a membrane depolarization; part of action potential
Child terms with annotated genes: membrane depolarization during cardiac muscle cell action potential (12)
